Organism: Aspergillus nidulans FGSC A4
Source: Gene Ontology annotations
Aspect: biological process
Evidence codes: IEA electronic annotation

Genes annotated directly (1):
- nap1 (histone chaperone NAP1): involved in, IEA

Further genes annotated to more specific terms (3):
ste20, ANIA_05529, hymA

GO term: budding cell bud growth
The process in which the bud portion of a cell that reproduces by budding irreversibly increases in size over time by accretion and biosynthetic production of matter similar to that already present.
Identifier: GO:0007117
Parent terms: is a growth; part of cell budding
Child terms with annotated genes: budding cell apical bud growth (3)
